# endodeoxyribonuclease activity, producing 5'-phosphomonoesters (GO:0016888)

Organism: Danio rerio
Source: FishEnrichr library GO Molecular Function 2018
Set type: genes annotated to a Gene Ontology molecular function

Genes (12):
slx4, dna2, tatdn1, fen1, fan1, dicer1, zgc:110269, dnase1l1l, exo1, dnase1l4, dnase1l1, dnase1
